Organism: Homo sapiens
Source: miEAA, GO Annotations indirect mature

microRNAs (1):
- hsa-miR-218-5p

microRNA set: N-sulfoglucosamine-3-sulfatase activity (GO:0033889)
